Gene list: PMC6027339 F2
Species: Homo sapiens
Database: Enrichr library PFOCR Pathways 2023
Study: PMC6027339
Set type: genes read from a pathway figure of a published paper
Resource: https://pfocr.wikipathways.org/

Genes (9):
BCR, BLNK, BTK, CD19, CD79A, CD79B, LYN, PLCG2, SYK
